Relations of Homo sapiens NFE2L3 in curated interaction databases, through Pathway Commons

NFE2L3 interacts with ATF4 (IntAct) [PMID 20102225]; BACH2 (IntAct/BioGRID) [PMID 23661758]; CREB3 (IntAct/BioGRID) [PMID 23661758]; DSCR9 (IntAct) [PMID 35914814]; FBXW7 (BioGRID) [PMID 26306035]; FMR1 (IntAct) [PMID 31413325]; GSK3B (BioGRID) [PMID 26306035]; HCFC1 (IntAct/BioGRID) [PMID 28514442, 33961781]; HCFC2 (IntAct/BioGRID) [PMID 28514442]; HNF4A (BIND) [PMID 14988562]; MAFF (IntAct/BioGRID) [PMID 23661758, 26186194, 28514442, 33961781]; MAFG (BIND/IntAct/BioGRID) [PMID 12805554, 20102225, 23661758, 28514442, 33961781]; MAFK (BIND/IntAct/BioGRID/HPRD) [PMID 10037736, 12805554, 28514442, 33961781]; NFE2 (BIND/IntAct/BioGRID) [PMID 12805554, 20102225, 23661758]; NFE2L1 (IntAct/BioGRID) [PMID 23661758]; NFE2L2 (IntAct/BioGRID) [PMID 23661758]; PPARG (BioGRID) [PMID 11877444]; PSCA (BioGRID) [PMID 33961781].
NFE2L3 is in a complex with ATF4 (IntAct) [PMID 14681455, 20102225, 23661758, 28186491, 28566324]; BACH2 (IntAct) [PMID 14681455, 20102225, 23661758, 28186491].